Organism: Homo sapiens
Source: Harmonizome dataset NURSA Protein-Protein Interactions
Set type: interacting protein
Association: protein-protein associations by co-occurrence of proteins in complexes recovered using IP-MS
Measurement: protein complex by immuno-precipitation followed by mass spectrometry

Genes (2):
- NOP9 (NOP9 nucleolar protein)
- ACTR5 (actin related protein 5)

Set: ELF1
E74-like factor 1 (ets domain transcription factor). This gene encodes an E26 transformation-specific related transcription factor. The encoded protein is primarily expressed in lymphoid cells and acts as both an enhancer and a repressor to regulate transcription of various genes. Alternative splicing results in multiple transcript variants. [provided by RefSeq, Feb 2009] (NCBI Entrez Gene Database, 1997)
Link: http://www.ncbi.nlm.nih.gov/gene/1997
